Gene set: Myostatin-IGF1 Crosstalk in Skeletal Muscles in Muscular Dystrophies
Species: Homo sapiens
Database: Enrichr library Elsevier Pathway Collection
Set type: genes taking part in a curated pathway
Resource: http://www.transgene.ru/disease-pathways/

Genes (32):
PDPK1, IGF1, ACVR2A, SMAD4, EIF2B1, SLC2A4, CDKN1A, SMAD6, FOXO1, RPS6, AKT1, GSK3B, MEF2A, EIF4EBP1, SMAD2, MEF2C, SMAD3, RPS6KB2, MSTN, FOXO3, MYOD1, SMAD7, FBXO32, TRIM63, IRS1,
IGF1R, TGFBR1, PAX3, EIF4E, ACVR1B, ACVR2B, MYOG
